# Tfe3 (transcription factor E3)

Organism: Mus musculus
Source: ChIP-Atlas target genes
Method: ChIP-seq peaks within 1 kb of the transcription start site, averaged over public experiments; at most 1,000 genes are listed

Genes ranked by mean peak score (1000):
Ilf3, Snrpa, BC024978, Commd9, Spg11, Gba1, Rad9a, Napa, Amdhd2, Cd164, Washc2, Mrpl45, Nudt9, M6pr, Tomt, Lamtor1, Neurl2, Ctsa, Bax, Clcn7, Max, Prkcsh, Odad3, Ube2b, Mfsd1,
Dyrk1a, Npat, Atm, Sde2, Tbc1d17, Akt1s1, Mthfr, Clcn6, Snx3, Dnajc13, Sumf1, Rragc, Dpp7, Zmym6, Cdk4, Mrps18c, Helq, Osgep, Apex1, Rab5a, Mcoln1, Nampt, Zfp655, Atp6v1e1, Faf1,
Hapstr1, Sgo1, Rspry1, Psme3ip1, Atp6v0d1, Mrpl27, Eme1, U2surp, Sae1, Atf4, Fam90a1b, Apoo, Zbtb8os, Rbbp4, Tsc1, Smim14, Ttc32, Ubn1, Glyr1, Selenok, Sgta, Tmem41b, Zfyve26, Rad51b, Ankhd1,
Tnrc6b, Cln3, Kifc5b, Gnb2, Lamtor5, Rcan1, Tnfaip3, Akap11, Rmc1, Ammecr1l, Cep162, B3gat3, Mrpl2, Klc4, Arl2, Vps33a, Trmt6, Mcm8, Calr, Pip4p1, Ppp1r10, Mrps18b, Cep63, Anapc13, Trappc8,
Dhx35, Smarca4, Crebrf, Naa50, Atp6v1a, Clta, Zxdc, A430005L14Rik, Hnrnph2, Gla, Hexa, Hacl2, Dnase2a, B9d1, Ahcyl2, Bloc1s1, Mtmr3, Slc18a1, Fmr1, AW549877, Slc36a1, Gatb, Zfp512, Vps11, Dpm2,
Atp6v1b2, Ctsd, Rps28, Ndufa7, Gna13, Morc2a, Gabarap, Ralbp1, Ap5z1, Top3a, Smcr8, Pip5k1a, Hccs, Gm15246, Washc5, Nsmce2, Oser1, Xylb, Eif4b, Zfp747, Kpna3, Tmc6, Epg5, Thrap3, Ubap2l,
Ltap1, Dazap2, Spns1, Mtrex, Dhx29, Dgat1, Lamp1, Hps5, Gtf2h1, Cfap298, Ilkap, Aars1, Rufy1, Ubxn4, Gfus, Igf2r, Pcna, Topors, Tzmp1, Trmo, Cds2, Fam76a, Scaf1, Uvrag, Ptpdc1,
Arhgap12, Wdr19, Atp6v1c1, Ube2q1, Tpp1, Atxn3, Eif2s1, Atp6v1d, Cln5, Slpi, Nbeal1, Txndc16, Gpr137c, Zfp507, Rchy1, Naglu, Nop14, Grk4, Zbtb40, Commd8, Zfp653, Glrx2, Asmt, Dyrk1b, Aip,
Aga, Fam227b, Dtwd1, Mtg2, Senp5, Atp6v1f, Gaa, Hdac5, Slc5a6, Atraid, Vac14, Ubap2, Prrc2c, Cmtr2, Rnasek, Ddx59, Wdr62, Zmynd12, Ppcs, Arl6ip1, Tmem147, Ctdp1, Zfp207, Scamp3, Zfp944,
Zfp758, Csde1, Mpv17, Hnrnpf, Ddx5, Cep95, Ppm1a, Unk, Ube4b, Zfp943, Zfp942, Nme1, Tmem134, Ccdc126, Retreg2, Cnppd1, Msmo1, Btrc, Cltc, Slc35a5, Atg3, Chaf1b, Sec23ip, Tspyl1, Lztfl1,
Cnnm2, Vps16, Pced1a, Coro1b, Timm13, Ppp1r15b, Ist1, Ptrhd1, Cenpo, Pias4, Uchl5, Tmem140, Ro60, Rtf2, Cuta, Pak1ip1, Tomm20, Tnpo2, Atp6v0e, Tmem258, Fen1, Lonp1, Catsperd, Wbp2, Actr2,
Camk2d, Jtb, Susd6, Atp6v1h, Tbc1d13, Golga5, Usp32, Rbx1, Vps18, Bub1b, Qdpr, Zfp292, Spsb1, Gtf2f1, Ube2f, Arfgef2, Picalm, Utp15, Ankra2, Raly, Sat1, Eps15l1, Kifc1, Atp6v0b, Tchhl1,
Nars2, Rab3gap2, Cfap20, Bcas2, Supt16, Dvl2, Tom1, Vps26a, Sf3b2, Qtrt1, 6430548M08Rik, Pcm1, Rbm25, Lin52, Aldh6a1, Icmt, Mlx, Ctsz, Cul5, Ranbp2, Hmox1, Snx8, Selenof, Hs2st1, Lcorl,
Ftl1, Matcap2, Micu1, Birc6, Yif1b, Eif4g1, Galc, Dctn4, Pex10, Pik3r2, Mettl25, Ccdc59, Anln, Optn, Tcn2, Mapk6, Sec61a1, Mtch2, Thumpd2, Taf6l, Fnip2, Usp28, Sap18b, Sap18, Ep400,
Atg10, Abcf2, Fnip1, Eftud2, Dnaaf19, Cnot4, Cdk20, Zswim9, Lig1, Ccnt1, Wipi1, Snx14, Hat1, Tbc1d24, Ptpn23, Srsf2, Mfsd11, Odf2, Asxl2, Tmem33, Zswim8, Ehd4, Wdr81, Zfp317, Phactr4,
Cd2bp2, Mroh1, Mvb12a, Stx6, Tada1, Rabgef1, Ankrd12, Hint3, Atp7a, Impact, Dnpep, Safb2, Safb, Snapin, Ip6k1, Sil1, Kdm4c, Rps21, Foxo3, Zw10, Mmachc, Ccdc163, Rnft1, Ddit3, Lima1,
Epc1, Fbxo30, Cdk11b, Cib4, Txnl4a, Naa12, Wars2, Rab7, Cep85, Rnf130, Aatf, Sult1c2, Nudcd3, Etf1, Strn, Naa40, Fech, Lamtor3, Smndc1, Dock9, Serf2, Pcnx4, Scpep1, Mvd, Det1,
Flcn, Oasl1, Fbrs, Napepld, Zbed4, Wdfy2, Insig1, Marchf8, Ccdc150, Pcmtd1, Ralgapa2, Sgtb, Nln, Slf2, Zfp36l2, Supt4a, Nol8, Cenpp, Atp6v1g1, Prpf3, Ano10, Neu1, Usp37, Cnot9, Kbtbd8,
Pih1d1, Aldh16a1, Nfatc3, Calr3, 1700030K09Rik, Patl1, Selenow, Slc49a4, Tmem43, Chchd4, Stam, Vma12, Poldip2, Gtf2a1, Tdp2, Acot13, Pbrm1, Il1r2, Pld3, 2310022A10Rik, Srfbp1, Zcwpw1, Mepce, Zfp455, Swi5,
Golga2, Gnpda1, Mien1, Bod1l, Camta1, Lss, Ric1, Xrcc1, Stx4a, Map2k7, Glmp, Npc2, Isca2, Setd3, Ccnk, Etfdh, 4930579G24Rik, Cc2d1b, Ubtd1, Mms19, Ilrun, Leng8, P3h1, AU022252, Rnls,
Eef1g, Ccar1, Crtc1, Colgalt1, Gtf2ird2, Afg1l, Pcbp1, Sirt2, Nfkbib, Eaf2, Ctsl, Ddx39a, Med17, Pbld2, Hnrnph3, Hnrnpa3, Hsp90aa1, Peli1, Washc1, Phf7, Bap1, Birc2, Klhl8, Hmgn2, Tmem19,
Nrbf2, Frg2f1, Foxj3, Hspa9, Rcbtb1, Trpm7, Rnf13, Adissp, Aph1b, Tbl2, Srebf2, Gpn3, Fam216a, Serp1, Eif2a, Mapk7, Tbc1d2, Utp23, Zfp607b, Dtnbp1, Edrf1, Armc9, Gcat, Zfp408, Lmbrd1,
Hmgxb3, Smg9, Slc61a1, Crkl, Cep128, Pdcd6ip, Opn3, Pes1, C1qbp, Urod, Snx5, Mgme1, Hectd3, Efcab14, Nbn, Mycbp, Ctnnbl1, Otud4, Mphosph10, Mcee, Zfp41, Prcc, Hsdl1, Dnaaf1, Eif5,
Parp6, Cops7a, Kat5, Nagpa, Haus1, Cdc25a, Aebp2, Matr3, Rnf170, Hook3, Tmem144, Imp4, Vma22, Mt1, Zbtb10, Chaf1a, Rbm15b, Ergic3, 6430550D23Rik, Nolc1, Rrp9, Parp3, Lonrf1, Srrm1, Ints6,
Gga2, Rsu1, Atf2, Urgcp, Dym, Rmnd1, Dcph1, Naga, Nmnat3, Tmem171, Srd5a3, Mrpl17, Uqcrq, Gm527, Taf9, Rad17, Ak6, Odad4, Vps26c, Esco1, Rad1, Brix1, Ap2m1, Zfp444, Nipsnap3b,
Phb1, Tmem126b, Hs1bp3, Atp5f1a, 2210016L21Rik, Slc20a1, Rpp38, Mbd1, Atp6ap2, Hnrnpm, Emsy, Chmp4b, Ikbip, Apaf1, Eif2s2, Idh1, Rab24, Prelid1, Gm10509, Kctd5, Btg2, Mcts2, Map4k1, Eif3k, Ccnt2,
Nr6a1, Il3ra, Phf20, Pdap1, Bud31, Serac1, Gtf2h5, Cln6, Rab5b, Pikfyve, Metap1, Cdc50a, Tdg, Sbno1, Avl9, Usp36, B2m, Map3k2, Rccd1, Tbc1d15, Trim41, Rpl19, Nup210, Rrn3, Rnf14,
Zfp94, Ntmt1, Papss1, Ubald1, Plekhf2, Slmap, Dffa, Pitrm1, Egfl7, Cipc, Csrp2, Ncapg2, Rgl1, Arpc5, Usp38, Rab21, Trim37, Naa35, Rab18, Tmed7, Eif1a, Osbpl1a, Nopchap1, Mex3c, Atl3,
Hilpda, Mrpl54, Vapa, AI413582, Bri3, Efna3, Xpot, Krr1, Crebl2, Suco, Zc3h8, Grn, Laptm4a, Zc3h14, Pwwp2a, Zc3h11a, Zbed6, Tex30, Cacybp, Tsga10, Cgrrf1, Osbpl2, Ndufs7, Ralb, Kdm4b,
Desi2, Wdr7, Stat3, Thop1, Ttc1, Prmt5, Mis18a, Pip4k2c, Ptp4a2, Supv3l1, Ugt1a1, Cyba, Ccdc9, Tmem192, Arl8b, Tsr3, Gnptg, Tent4b, Brox, Aida, Adss, Siva1, Taf5, Cox5a, Leng9,
Zpbp, Khdrbs1, Slc38a7, Timm8b, Sdhd, Tmed5, Ccdc18, Tanc2, Map2k5, Gdpgp1, Cib1, Zfp729a, Ndufv2, Fcho2, Hdac4, Stub1, Rad50, Amz2, Arpc2, Ythdf1, Utp18, Mbtd1, Sgk3, Lsm10, Zfp933,
Derl1, Smc1a, Ribc1, Pi4k2a, Smc6, Gen1, Ogdhl, Eri3, Cdip1, Iba57, Dnajc16, Tmem106b, Tmem143, Syngr4, Nip7, Cog8, Ap1b1, Rpl34-ps1, Rpl34, Pop7, Coa7, Cyth3, Sugt1, Chlsn, Xpnpep3,
St13, Rras, Eif4e, Zfp709, Afg2a, Nudt6, Ten1, Snrnp48, Acox1, Gid4, Ctnna3, Entpd6, Slc35b4, Ccdc107, Sik3, Pafah1b2, Tial1, Tmem175, Gak, Tmem256, Pms1, Ormdl1, Nlgn2, Bsg, Orai2,
Btbd8, Renbp, Gipc1, Smyd4, Rpa1, Vti1b, Rnf115, Polr3c, Chchd3, Pard6b, Depdc5, Iqch, Aagab, Dffb, Cep104, Calm3, Sec62, Tex10, Utp11, Sypl1, Hjurp, A730008H23Rik, Pot1b, Mrpl11, Mindy2,
Ran, Kmt2b, Nyx, Thoc6, Hcfc1r1, Cdkn1b, Ccser2, Abcb9, Ttc39b, Cep295, Cxxc1, Eprs1, Rmnd5b, Hexim2, Thumpd3, Fbl, Ppme1, C2cd3, Ift140, Cramp1, Rps29, Pole4, Kif16b, Rnf4, Top1,
P2ry2, Ufsp2, Cfap96, Trub2, Bcl7b, P2rx4, Cstf1, Aurka, Togaram1, Klhl28, Pgam1, Pdrg1, Emd, Mafk, Htra2, Senp8, Myo9a, Txnl4b, Dhx38, Nt5dc3, Psme3, Tmem222, Cnpy3, Pet117, Kat14,
Vrk1, Srek1, Hps3, Pemt, Usp2, Hif1a, Gabarapl1, Mccc1, Ap3d1, Phf13, Nup58, Cct8, B3galnt2, Pnkd, Dusp7, Nagk, Arfgap2, Dohh, Gmfb, Prps1l3, Mipol1, Abcf1, Zfp553, Pkn2, Hps1,
Rps19, Clcn5, Tnrc6c, Cyth1, Zfand2b, Get4, Rpusd2, Cep83, Pgap2, Nup98, Srrm2, Aamp, Sirt3, Psmd13, Dact3, Nptn, Snrnp70, Mrps33, Usp48, Vps29, Rad9b, Gna11, Nek4, Itpripl1, Ccdc22,
Rpp14, Htd2, Mmut, Clk4, Cenpq, BC049762, Gigyf2, Osbpl8, Ccdc90b, Cherp, Zdhhc12, Fbxo5, Phf12, Pgrmc2, Mapda, Atxn2l, Nme6, Ccne1, Fyco1, Zcwpw2, Azi2, Rhbdd3, Ewsr1, Git2, Snx32,
Pinlyp, 9430015G10Rik, Ttc13, Arv1, Hexb, Xpc, Stk25, Lsm3, Gtpbp2, Cpeb4, Scaf11, Otud1, Nfxl1, Ell, Pigm, Gorasp2, Stmn1, Xrra1, Spcs2, Spring1, Rnft2, Slc9a5, Fhod1, Riok2, Rab6a
